# ZNF543 (zinc finger protein 543)

Organism: Homo sapiens
Source: ChEA3 tissue library, pancreas
Content: genes co-expressed with the factor in samples of this tissue

Co-expressed genes (300):
ZNF557, SENP5, PLCG2, RIMBP3C, TOR1AIP2, ZNF460, ZNF483, ZNF451, FGGY, PALS2, TULP4, LIN7C, ZNF525, ULK4, NRSN1, ZNF844, H4C5, MIB1, RGPD8, KLHL11, PUS7L, ZNF548, PPEF2, ZNF329, H4C16,
PPIP5K2, ZNF426, POMK, FEM1A, RP11-497H16.5, SDE2, NBAS, ARHGAP5, BIRC6, ZNF788P, DNAH14, PAFAH1B2, ZNF675, ZNF549, ZNF805, MGA, RIMS2, DNAL1, MPHOSPH9, ZNF470, ZNF419, PIK3R3, ZNF570, MTO1, RLIM,
FNIP1, WDR89, ZNF717, ZNF121, ZNF813, CTD-2554C21.2, USP37, CEP97, ASB4, H1-4, METTL25, ZZZ3, CYB5R4, FAM27E3, ZNF776, KANSL1L, STK33, ZNF264, PCSK5, METTL6, ZNF555, SMU1, DNM1P51, PRR30, XKR4,
MAP3K4, MEGF11, UBE3A, L2HGDH, LINC00680, PDE12, RP11-1280N14.3, ALG11, MCF2L2, FREM3, ATM, GLRX5, B4GALNT2, ZBTB11, ZDBF2, ANKRD36BP2, MCFD2, RPP14, ZNF484, ZNF562, PPM1K, SMAD2, SLC7A15P, ACADSB, ZNF124,
EIF4A2, ZBED6, SACK1A, EXOC8, ZNF493, GAPDHP53, COX18, ZYG11B, AC006499.6, DYNAP, HNRNPA1P54, IL6RP1, DNAAF4, CLASP2, CCDC127, ZNF765, ZBTB37, MGAT4C, ARHGAP28, TAF1D, MTRNR2L3, HAPSTR1, SERPINA13P, SNHG33, FLVCR1,
NAPG, CTCFL, TEX9, SLC22A12, DYRK1A, ZNF200, SMG1P7, NEGR1, ADGRV1, KIN, DNAJB8, TOGARAM2, SYNPO2L, AL023806.1, WDR74, ATRNL1, MAPK9, ERVW-1, KLHL33, RP11-124L9.6, ZNF354B, ZNF772, C12orf60, ZNF670-ZNF695, RP11-74M13.4,
AVL9, MED9, OPRM1, EIF4E, RNFT2, CCDC27, ST8SIA1, RGR, RP11-823P9.3, CFAP92, USP46, RP11-505K1.1, ACE3P, ANKRD20A3P, TUBGCP5, NPAP1P4, KATNAL2, NOS2P3, HTR3D, TCP10L3, CMSS1, VPS33A, RP11-536C10.21, ZNF519, ANGEL2,
RP11-10O17.1, SCHIP1, TCTN1, MED17, MTND2P20, RPL23AP82, TTC7B, DMRTB1, NDUFS1, CEP43, FAM204A, OTOA, CSKMT, CHP2, CCT6B, ELF2, RP5-1063M23.3, FAM169A, CCDC125, SLC1A6, SPATA31A7, KIAA2012, TIGD1, MRPL42, WNK3,
C20orf173, KCNV1, ZC3H11D, WHAMMP2, FYB2, BIN2P2, ANKRD20A19P, CAPS2, CHMP1AP1, GLIPR1L2, ROCK1P1, SPATA31A3, LPO, REXO1L1P, ZNF229, SLC9A7, ZKSCAN3, FCGR2A, ZNF527, KRTAP10-8, GSTO2, H4C4, INO80C, LRTM2, VMA21,
RP11-646I6.3, IRGQ, SPATA31E1, MTPAP, C12orf76, ZSCAN5A, ST8SIA5, KCNK18, ACSBG1, CKBP1, RP11-511P7.4, SLC25A51, KATNAL1, TNRC18P1, LELP1, C4orf50, SUGT1, DDHD1, RP11-12A20.6, WDPCP, AC008132.13, SLC8A1, SHC4, CYB5R5, ADH4,
PATE2, ALG9, SPATA31D5P, RP11-554D14.1, OR11A1, KIR3DL3, AC009299.4, PRAMEF30P, AP4S1, RP11-153I24.5, TPH2, CSPG4P11, PHKG1P2, KLRD1, RP11-74K11.1, GSTZ1, KHDC1, LINC02898, OR7D4, UTS2B, KYNU, GADL1, UGGT2, KCNB1, SLC2A5,
PTCH2, PRNT, VTI1A, EFCAB12, POLR1HASP, HTRA4, DEFT1P, RIMBP3, OR4H12P, RP11-104H15.12, DNM1P34, RP11-19P22.7, USP17L7, TVP23A, VSX2, LECT2, ACTL7A, GOLGA8R, DRC11L, SBF1P1, LINC02914, R3HDM2P1, RP5-1000K24.2, ACSM2A, OPN1LW
